# mitotic sister chromatid biorientation

Organism: Rattus norvegicus
Source: Gene Ontology annotations
Aspect: biological process
Evidence codes: IEA electronic annotation; ISO sequence orthology; ISS sequence or structural similarity

The mitotic cell cycle process in which sister chromatids establish stable, end-on attachments to the plus ends of microtubules emanating from opposite spindle poles, oriented such that separation can proceed. This is the final step in metaphase plate congression.

Genes annotated directly (2):
- Aurkb (aurora kinase B): involved in, ISS; IEA; ISO
- Bod1 (biorientation of chromosomes in cell division 1): involved in, ISO

Identifier: GO:1990758
Parent terms: is a sister chromatid biorientation; is a attachment of mitotic spindle microtubules to kinetochore
